Gene list: ptpn1
Organism: Homo sapiens
Source: Harmonizome dataset GeneRIF Biological Term Annotations
Set type: biological term
Association: gene-biological term associations from literature-supported statements describing functions of genes
Measurement: association by literature curation
protein tyrosine phosphatase, non-receptor type 1. The protein encoded by this gene is the founding member of the protein tyrosine phosphatase (PTP) family, which was isolated and identified based on its enzymatic activity and amino acid sequence. PTPs catalyze the hydrolysis of the phosphate monoesters specifically on tyrosine residues. Members of the PTP family share a highly conserved catalytic motif, which is essential for the catalytic activity. PTPs are known to be signaling molecules that regulate a variety of cellular processes including cell growth, differentiation, mitotic cycle, and oncogenic transformation. This PTP has been shown to act as a negative regulator of insulin signaling by dephosphorylating the phosphotryosine residues of insulin receptor kinase. This PTP was also reported to dephosphorylate epidermal growth factor receptor kinase, as well as JAK2 and TYK2 kinases, which implicated the role of this PTP in cell growth control, and cell response to interferon stimulation. Two transcript variants encoding different isoforms have been found for this gene. [provided by RefSeq, Jul 2013] (NCBI Entrez Gene Database, 5770)

Genes (2):
CTTN, PTPN1
